microRNA set: Temporal lobe epilepsy
Species: Rattus norvegicus
Database: miEAA, MNDR precursor

microRNAs (2):
rno-let-7e, rno-let-7d
